Pathway: Signaling by NTRK2 (TRKB)
Species: Rattus norvegicus
Database: Reactome, Enrichment Map gene sets
Identifier: 10186975
Note: members projected from human orthologs

Genes (10):
Bdnf, Rac1, Plcg1, Grb2, Fyn, Frs2, Ntrk2, Sos1, Dock3, Ntf4
